Set: IMR-5
Species: Homo sapiens
Database: Harmonizome dataset COSMIC Cell Line Gene Mutation Profiles
Set type: cell line
Association: gene-cell line associations by mutation of gene in cell line
Measurement: gene mutation by data aggregation

Genes (392):
ABCA12, ABCA4, ABCB4, ABCB6, ABCC6, ABLIM3, ACACA, ACBD3, ACE, ACSM2B, ACY3, ADAM18, ADD1, ADGB, ADGRE2, ADGRE4P, ADGRL3, AFDN, AHNAK, AHNAK2, AHSP, AIRE, AKAP3, AKR1B10, AKR1C3,
AMMECR1L, ANKRD42, APBB1IP, APLP1, AQP7, ARHGAP30, ARHGAP8, ASPN, ASRGL1, ASTL, ATP10B, ATP6V0A2, B4GALNT1, BCL11B, BIRC6, BLTP1, BRWD1, BTG1, CACNA1I, CACNA2D4, CARMIL3, CCDC127, CCDC144A, CCDC144BP, CCDC191,
CCDC69, CCDC92, CCIN, CCND2, CCT6A, CD109, CD163L1, CD79B, CD96, CDH7, CEP170, CEP85L, CER1, CFAP45, CFH, CHD6, CHRNA6, CLCN3, CLIP1, CNFN, CNGA3, COG1, COL6A3, COPB2, COX6B1P3,
CR1L, CSDC2, CSK, CSMD1, CTTN, CUL7, CUX1, DDX24, DHX30, DIPK1A, DISC1, DISP3, DLGAP2, DMXL2, DNAH17, DNMT3B, DOCK8, DPP7, DPY19L2, DPYSL5, DROSHA, DVL3, DYSF, EFHD1, EHBP1,
EIF2AK1, EIF2B4, EIF4G3, EP300, ERBB2, ERVW-1, EVI5L, EWSR1, FAHD2A, FAM186A, FAT3, FAT4, FCRL2, FCSK, FEM1A, FES, FILIP1, FLG, FLRT2, FMO3, FNIP2, FREM2, FSTL4, FTCD, FUT8,
GARIN1B, GAS6, GOLGA6B, GP2, GPCPD1, GPI, GPN3, GPR161, GPR62, GPR78, GPRIN3, GRAP2, GTF2E1, GUF1, HAP1, HCN4, HERC1, HERC2, HHATL, HIP1, HIPK4, HLA-C, HLA-DQB2, HOMER2, HORMAD1,
HPS3, HRH4, HS3ST2, HSPA9, HTR4, HVCN1, HYAL3, ICE1, IGF1, IGSF10, IQGAP3, ITGA2B, ITGB2, ITGB3, ITGB8, ITPR2, JADE1, JAG2, KAT6A, KCNA10, KCNJ4, KCNN4, KCNQ1, KCNT1, KDM5C,
KIAA0825, KIAA1328, KIAA1614, KIF18B, KIFAP3, KIT, KNL1, KRT10, KRTAP3-1, LAMC3, LEF1, LILRA4, LINGO3, LMAN1L, LMO7, LPA, LRBA, LRP1, LRP1B, LRP5, LRRC10, LRRC4C, LRRK1, LYZL2, MACROD1,
MAP3K5, MAP7D2, MAPK10, MARS2, MDGA2, MED27, MEGF8, MEIS1, MFSD2B, MGA, MGAT4C, MGAT5B, MICALL2, MKNK2, MRC2, MS4A14, MSI2, MTOR, MTR, MUC2, MUC4, MYH14, MYH4, NBPF15, NCKAP5,
NCKAP5L, NDST3, NFATC4, NID2, NLRC5, NLRP3, NPB, NR4A3, NSD3, NUDT12, OBSCN, OR14C36, OR1D5, OR2C1, OR3A1, OR51M1, OR5K3, OR6C70, OR8J1, OVCH2, OVGP1, P2RX7, PAQR4, PAQR6, PARP2,
PCDH15, PCDH19, PCDHAC1, PCDHB4, PCDHB6, PCDHGB1, PCLO, PDE4DIP, PF4, PGBD1, PHC2, PHKB, PHRF1, PIK3R4, PIK3R5, PKN3, PLAAT5, PLCB2, PLEC, PLEKHA7, PLEKHG1, PLEKHM1, PLXNB1, POLG2, POLN,
POLR1B, POLR2B, POTEA, PRM2, PRR12, PRR5-ARHGAP8, PTBP3, PTCHD1, PTPRN, PUM3, PYHIN1, RAB14, RAD51B, RANBP3L, RANGRF, RCOR3, REEP6, RELN, RENBP, RFX1, RFX4, RIT2, RNF213, RNF43, RPS6KB1,
RYR1, SACK1A, SACS, SAFB, SCGB1A1, SCYL3, SDAD1, SEC24C, SEMA4B, SEPTIN14, SERF2, SERPINA4, SF1, SIPA1, SIPA1L1, SKA3, SLC10A2, SLC25A13, SLC25A35, SLC2A7, SLC67A2, SLC7A2, SLCO1B1, SMARCC1, SMG5,
SMPD4, SNRK, SNX14, SNX20, SPATA17, SPATA31B1P, SPHK1, SPN, SPP1, SPPL2C, SRC, STAP2, STEAP4, SUCLA2, SUSD1, TAF1, TCOF1, TEN1, TFB1M, TFF3, TGM5, THBS1, THSD7B, TIAM1, TKT,
TLR2, TMEM131, TNS4, TRH, TRIM25, TRIM31, TRPC7, TSC22D3, TSPOAP1, TTC23, TTLL5, TTLL8, TTN, UBE2SP2, UGT8, USH2A, VPS13A, VPS13B, VPS18, WDR19, WNK4, ZBTB17, ZCCHC2, ZCCHC8, ZMYM3,
ZNF100, ZNF136, ZNF169, ZNF20, ZNF257, ZNF451, ZNF488, ZNF536, ZNF644, ZNF648, ZNF682, ZNF701, ZNF749, ZNF786, ZNF99, ZRSR2, ZSWIM6
